Transcription factor: BCL6 (BCL6 transcription repressor) (part 1 of 3)
Species: Homo sapiens
Database: UniBind robust binding sites
Method: ChIP-seq peaks with a well-placed motif match, within 1000 bases of a transcription start site; from most of the collection's experiments

Genes with a site, most supported first (6737):
PARS2, LRRIQ3, FPGT, FPGT-TNNI3K, CCND2, ENSG00000285901, PRICKLE1, HELB, SOCS2, SOCS2-AS1, MPHOSPH8, NFKBIA, ENSG00000261315, ICE2, RORA-AS1, TMEM266, ARMC5, AC026471.1, AFF3, AC092667.1, PIGU, CISH, MAPKAPK3, ENSG00000248693, TARS1,
ENSG00000249572, ZSCAN31, ENSG00000289467, ENSG00000290051, PRDM1, ZNF394, ZKSCAN5, ACOT7, AL031848.2, PEX14, ENSG00000289452, ATP6V0B, ENSG00000285649, CLCC1, ADAR, TOR1AIP1, AL353708.3, NEK7, CTSBP1, CPEB3, MARCHF5, DUSP5, SBF2-AS1, TRIM44, AMBRA1,
WDR74, RNU2-2, KCNK4, KCNK4-CATSPERZ, ALG8, KCTD21-AS1, CEP57, AKAP3, NDUFA9, ENSG00000255639, PAN2, PAN3, FNDC3A, AL161421.1, ENSG00000233672, RNASEH2B, ACIN1, C14orf119, ITPK1, VRK1, TMOD3, SCAPER, TICRR, MAN2A2, VPS35,
CYB5B, CMTR2, LOC102723786, TMEM170A, ENSG00000261717, ENSG00000197943, ZNF276, KSR1, LIG3, RAD51D, AC100793.2, HEXIM1, AC142472.1, TMX3, TRMT1, SLC27A1, MAG, GSK3A, ENSG00000279539, JOSD2, AC019118.2, SRBD1, FASTKD1, GPCPD1, USP16,
AF129075.2, ENSG00000277941, APOL6, PARVB, DALRD3, GLYCTK, SLMAP, BCL6, ENSG00000289331, ENSG00000290021, LPP, LPP-AS2, CTBP1, CLOCK, HNRNPD, ENSG00000272677, TBCK, AIMP1, RETREG1, AC022113.1, PAIP1, IPO11, ADAMTS6, IQGAP2, MAN2A1,
GMDS-DT, NQO2, NQO2-AS1, LOC105374988, OSTM1, PLEKHG1, NOX3, RPS6KA2, AEBP1, ENSG00000289059, ZNF3, GNB2, AGPAT5, ENSG00000249898, UBXN8, AC016813.1, VDAC3, EIF3E, EXOSC4, AC109322.1, ENSG00000290230, NAA35, TTF1, SLC2A5, MAD2L2,
EIF4G3, PAFAH2, PDIK1L, THEMIS2, MED18, AIRIM, SF3A3, RRAGC, RRAGC-DT, GPBP1L1, TUT4, NDC1, LRRC8C-DT, CDC14A, DENND2D, HIPK1, HIPK1-AS1, RNVU1-6, ENSG00000233396, AC239799.2, ENSG00000206828, LINC00869, ENSG00000203804, ENSG00000289457, HAX1,
ATP8B2, MEF2D, FCRL4, NUF2, RGS5, LOC127814295, ALDH9A1, ENSG00000215838, CD247, AL359962.3, STX6, LINC01686, EDEM3, IVNS1ABP, ENSG00000273004, RAB29, AC119673.1, ENSG00000285417, RASSF5, UTP25, DTL, INTS7, ENSG00000282718, SMYD2, TGFB2,
ENSG00000232480, GNPAT, FSAF1, IRF2BP2, CHML, ZMYND11, WDR37, IDI1, LINC02642, SKIDA1, AL358780.1, ZNF33A, HNRNPF, WDFY4, ARID5B, EGR2, SLC25A16, ENSG00000289592, DNAJB12, NUDT13, HHEX, FRA10AC1, ARMH3, SNRPGP12, BUB3,
ENSG00000289568, LSP1, TSSC4, TRIM5, TAF10, SYT9-AS1, AMPD3, FAM111A, LINC02739, ENSG00000255139, TUT1, ENSG00000255508, LBHD1, UQCC3, TTC9C, RASGRP2, TALAM1, CCDC85B, BANF1, EIF1AD, CCS, CCDC87, TOP6BL, SPTBN2, PGM2L1,
AP001085.1, MIR548AL, EMSY, EMSY-DT, CLNS1A, CCDC90B, ENSG00000255234, CHORDC1, ENSG00000280367, MED17, BIRC3, KDM5A, CCDC77, ADIPOR2, TIGAR, SMIM10L1, AC134349.1, RNU7-60P, ETV6, ITPR2, AMN1, AMN1-AS1, RESF1, ENSG00000255760, LRRK2,
LINC01779, ENSG00000273015, DDX23, TMBIM6, PYM1, SLC16A7, MIRLET7I, LINC01465, AC048341.2, RASSF3, RASSF3-AS1, PAWR, BTG1, ENSG00000245904, VEZT, FGD6, HSP90B1, TTC41P, MIR3652, ENSG00000257545, ENSG00000258072, ENSG00000257221, MIR4496, ORAI1, RHOF,
ABCB9, GJA3, IL17D, AL161772.1, POMP, ENSG00000289569, USPL1, HMGB1, N4BP2L1, NHLRC3, ENSG00000215483, ENSG00000230731, TSC22D1, TSC22D1-AS1, TPT1, ENSG00000170919, AL138963.4, SETDB2, INTS6-AS1, RPS4XP16, ENSG00000237092, TPP2, ARHGEF7, NRL, RNU6-7,
AL161665.2, RPS29, DNAAF2, ENSG00000214900, SAMD4A, TMED10, AL691403.2, BATF, AC007686.4, BTBD6, BRF1, IGHV4-80, NIPA2, STARD9, EIF3J, EIF3J-DT, SLC30A4, ENSG00000179362, SHC4, EID1, DTWD1, FAM227B, PIGB, PIGBOS1, SLC24A1,
SMAD6, ENSG00000289525, BBS4, HIGD2B, UBL7, UBL7-DT, ETFA, ENSG00000291212, VPS33B, VPS33B-DT, AC068831.6, ENSG00000284946, LINS1, ASB7, OR1F2P, USP7-AS1, LITAF, MIR193BHG, CCP110, CD19, TBX6, FBXL19, PYCARD-AS1, ZNF267, LONP2,
SLC7A6, DDX19B, AC009127.1, KLHL36, CLMB, AC092120.1, CRK, ARRB2, RN7SL784P, NUP88, RPAIN, ZBTB4, ENSG00000181222, CD68, CFAP52, STX8, SNHG29, ENSG00000277108, ENSG00000278864, EPN2-AS1, TLCD1, AC010761.6, TRAF4, ZNF207, MIR632,
AP2B1, MRM1, CCR7, NKIRAS2, DNAJC7, VPS25, EFCAB13, ENSG00000263293, DGKE, C17orf67, TRIM25, AC015912.3, LOC100996660, AC025048.7, POLG2, C17orf58, ENSG00000228007, H3-3B, WBP2, EIF4A3, SLC16A3, MIR6787, AP001178.3, YES1, TGIF1,
AP005209.2, RNF138, ELP2, SLC39A6, ENSG00000288917, PIAS2, KATNAL2, MBD1, NEDD4L, AC015819.2, ARID3A, S1PR4, ENSG00000289471, AC004637.1, SIRT6, ANKRD24, MPND, DPP9, RPL36, NDUFA11, VMAC, ENSG00000267314, ENSG00000267740, LDLR, SWSAP1,
AC024575.1, PRKCSH, ODAD3, MIR27A, MIR23A, MIR24-2, TPM4, ENSG00000269243, ENSG00000273654, ZNF302, SCGB2B2, ENSG00000279329, ZNF181, AC020910.5, ZNF566, ZNF566-AS1, EID2B, AC011500.3, ENSG00000269588, EGLN2, ZNF227, CTU1, A1BG-AS1, SLC27A5, AC012313.9,
TTC32, ENSG00000271991, CENPA, MEMO1, YIPF4, TTC7A, MCFD2, FOXN2, LOC105374593, ENSG00000289627, ENSG00000228590, USP34, USP34-DT, COMMD1, MDH1, WDPCP, ARHGAP25, C2orf42, POLR1A, PTCD3, ARID5A, MITD1, MRPL30, UXS1, TMEM37,
NIFK-AS1, IWS1, SFT2D3, MGAT5, ZEB2, NR4A2, PPIG, GTF3C3, HSPE1, HSPD1, HSPE1-MOB4, CFLAR, STK11IP, CAB39, ESPNL, ING5, ZCCHC3, ACSS1, HCK, RNA5SP482, MANBAL, PPP1R16B, UBE2V1, AL161937.1, ADNP,
MIR6813, USP25, CBR3, CBR3-AS1, UMODL1, AP001046.1, LINC01679, XKR3, CLTCL1, ENSG00000224465, IGLV3-16, IGLJ5, ZDHHC8BP, CABIN1, PITPNB, TTC28-AS1, ENSG00000277460, OSM, Z82244.1, CBY1, FAM227A, LOC124905134, AL022328.3, TYMP, LOC124906209,
GHRLOS, ENSG00000276678, RPL13AP27, RPL15, NKIRAS1, AZI2, ZCWPW2, ENSG00000283563, GORASP1, TTC21A, ULK4, ZNF852, WDR6, IP6K1, ARHGEF3, AC097358.2, ARF4, ENSG00000272146, TMF1, FOXP1, MIR1284, LOC105377155, LINC00877, NFKBIZ, GTPBP8,
AC074044.1, ENSG00000241529, GSK3B-DT, CD86, CHCHD6, ERICH6, ERICH6-AS1, PLCH1, PIK3CA, GNB4, OPA1, EEF1A1P23, FAM43A, XXYLT1-AS1, CD38, SMIM14, SMIM14-DT, RHOH, OCIAD1, SCFD2, UBA6, UBA6-DT, AC112253.1, LIN54, PYURF,
PIGY, PIGY-DT, HERC3, RAP1GDS1, ENSG00000214559, ENSG00000289532, UBE2D3, ELOVL6, ENSG00000288913, CAMK2D, SPRY1, MFSD8, ABHD18, ELF2, ENSG00000288785, FBXW7, IRF2, SORBS2, MARCHF6, MARCHF6-DT, SUB1, ENSG00000251131, ENSG00000248727, ENSG00000269961, HEXB,
CERT1, POLK, MEF2C, ARRDC3, SLC26A2, MIR3142HG, ENSG00000253978, GPRIN1, DOK3, MGAT1, TRIM41, MIR4638, GMDS, ENSG00000145979, ENSG00000289257, DTNBP1, DEK, H1-1, H2BC8, H2AC8, KRT18P9, TFEB, UBR2, EXOSC8P1, HSP90AB1,
MCM3, CGAS, CYB5R4, PNRC1, PNRC1-DT, GPR63, SESN1, DSE, NUS1, ENSG00000289372, STX7, SGK1, HEBP2, ENSG00000215878, CITED2, ENSG00000288714, UTRN, EPM2A, AL023806.1, ARID1B, SFT2D1, LOC100289495, ENSG00000227508, RNF216-IT1, COXFA4,
AC007029.1, SNHG26, HOXA13, ENSG00000243766, ENSG00000276609, NOD1, GTF2I, RNU6-393P, RNA5SP237, SMIM30, ENSG00000289630, CLDN23, NEIL2, CHMP7, AC113133.1, MIR486-1, MIR486-2, THAP1, ENSG00000286837, TGS1, TMEM68, LOC105375924, CFAP418, AZIN1, ENSG00000289653,
EMC2, ST3GAL1, ENSG00000261220, GSDMD, CD274, UHRF2, SLC25A51, UBQLN1, UBQLN1-AS1, SYK, ENSG00000289123, AL161729.2, PTCH1, NANS, ABITRAM, TXN, SUSD1, ENSG00000225513, RGS3, RPL35, ARPC5L, RAPGEF1, TOR4A, VCF2, SPIN4,
RLIM, PBDC1, PGRMC1, BCORL1, MBNL3, CD99L2, ENSG00000268575, SKI, KCNAB2, KLHL21, RERE, ENSG00000232912, LOC124900441, H6PD, PIK3CD, DFFA, SZRD1, RNU1-2, BX284668.6, RCC2, ENSG00000290096, KDM1A, TEX46, LOC107984928, PNRC2,
ENSG00000232298, MIR4425, SYF2, AL031432.4, MTFR1L, CATSPER4, ARID1A, ENSG00000290006, PTAFR, MATN1-AS1, S100PBP, YARS1, ZMYM6, ZMYM1, ENSG00000271741, ZMYM4, CAP1, ZNF684, NFYC, DMAP1, PIK3R3, RAD54L, MOB3C, STIL, LINC01562,
ORC1, PRPF38A, NFIA, TM2D1, USP1, AK4, SLC35D1, SERBP1, ANKRD13C, ANKRD13C-DT, ZZZ3, FUBP1, ENSG00000213561, AC092807.3, LRRC8C, ENSG00000271949, GFI1, ENSG00000289544, TMED5, CCDC18, BCAR3, GCLM, TLCD4, S1PR1, PRMT6,
MIR7852, LAMTOR5, LAMTOR5-AS1, CD53, WNT2B, PTPN22, TRIM33, CD101-AS1, RNVU1-19, AC253572.2, RNVU1-4, RNVU1-14, AC245014.3, RNVU1-31, LIX1L-AS1, RBM8A, ENSG00000280778, ENSG00000289565, LOC124904613, CHD1L, RNVU1-27, LOC124904411, MIR4257, CTSS, LYSMD1,
ENSG00000163156, ZNF687, ZNF687-AS1, PI4KB, ILF2, GATAD2B, LOC101928059, SLC39A1, IL6R, MRPL24, FCRL2, DCAF8, DCAF8-DT, UFC1, POU2F1, ENSG00000272205, PRRC2C, RABGAP1L, CACYBP, LOC105371622, SMG7-AS1, NCF2, RNF2, TPR, CDC73,
ZBTB41, ENSG00000290127, DENND1B, LOC124904478, KIF14, PTPN7, ENSG00000288925, SNRPE, PIK3C2B, IL10, FCMR, CD55, RCOR3, ENSG00000288738, AC092803.1, AC092803.4, BROX, AIDA, CNIH4, AL161640.2, LINC01132, LNCATV, B3GALNT2, LGALS8, LGALS8-AS1,
HEATR1, EXO1, ENSG00000288723, ZBTB18, ENSG00000289055, HNRNPU, BX323046.1, TASOR2, USP6NL, USP6NL-AS1, SEPHS1, ENSG00000289585, FAM107B, VIM, VIM-AS1, HACD1, ARL5B, PDSS1, SELENOOLP, ENSG00000279212, MTPAP, LOC105376478, ENSG00000289898, ZEB1-AS1, EPC1,
ENSG00000233825, RNU7-77P, ZNF37BP, ZNF33B, LOC105378268, SNORD3J, TFAM, ENSG00000289834, TACR2, KAT6B, AL844892.2, RNU1-19P, GLUD1, FAS, IFIT3, EXOC6, AVPI1, KAZALD1-DT, NFKB2, ACTR1A, GSTO2, MIR4482, ITPRIP, XPNPEP1, MXI1,
PDCD4, CASP7, NHLRC2, DCLRE1A, FHIP2A, FAM204A, LINC00867, TIAL1, MCMBP, WDR11, WDR11-DT, MGMT, PTDSS2, RNU6-1025P, CD81, STIM1, PPFIBP2, EIF3F, SWAP70, SBF2, CTR9, USP47, LINC02548, PSMA1, ENSG00000256206,
CYP2R1, CALCB, C11orf58, HPS5, GTF2H1, ENSG00000254906, ENSG00000254489, HIPK3, C11orf91, CAT, MADD, SLC39A13, SLC39A13-AS1, ENSG00000254780, TIMM10, ZDHHC5, SELENOH, ENSG00000254732, LPXN, ENSG00000288788, DTX4, MS4A1, CYB561A3, FADS2, FTH1,
ENSG00000279491, BSCL2, SNORD27, COX8A, ENSG00000256100, FERMT3, PRDX5, TRMT112, SLC22A11, VPS51, ZNHIT2, AP003068.3, ENSG00000278952, ENSG00000290057, NEAT1, AP000769.6, LTBP3, SIPA1, ACY3, C11orf24, LOC105369363, FADD, KRTAP5-14P, CLPB, ARAP1,
PAAF1, COA4, AP001189.5, CREBZF, HIKESHI, SMARCE1P1, EXPH5, RDX, LINC02550, ENSG00000235286, HTR3A, RBM7, C11orf71, ENSG00000255663, COX7CP3, CXCR5, BCL9L, SC5D, FYRD1, SLC37A2, HYLS1, DDX25, PUS3, ACAD8, THYN1,
NINJ2, WNT5B, AC005293.1, FKBP4, ENSG00000256030, ITFG2-AS1, TULP3, ENSG00000242444, FERRY3, RAD51AP1, NCAPD2, MRPL51, LPAR5, ZNF384, C1RL, C1RL-AS1, RIMKLB, CD69, LINC02366, EMP1, ERP27, DERA, C2CD5, ENSG00000250166, DNAI7,
ETFRF1, AC087239.1, ENSG00000289928, SINHCAF, ETFBKMT, ALG10B, YAF2, PPHLN1, TWF1, ENSG00000289229, SLC38A4-AS1, PCED1B-AS1, CACNB3, PRKAG1, RHEBL1, GALNT6, AAAS, TARBP2, AC023509.3, NCKAP1L, RPS26, AC034102.3, ZC3H10, MYL6B, RNF41,
IL23A, PTGES3, GLI1, CYP27B1, USP15, MIR6125, AC026124.2, TMBIM4, ENSG00000228144, MYRFL, ZFC3H1, MRPL42, CRADD, LTA4H, CDK17, SLC9A7P1, TMPO, TMPO-AS1, SCYL2, DEPDC4, ARL1, ENSG00000279176, ENSG00000289557, TCP11L2, RIC8B,
RPL30P12, FAM222A, ATP2A2, ENSG00000289311, SH2B3, SDSL, MAP1LC3B2, AC131238.1, CFAP251, ENSG00000289831, DENR, ARL6IP4, MPHOSPH9, MTRFR, EP400P1, ZNF140, ZMYM5, AL355001.2, GJB2, SKA3, MRPL57, FGF9, ENSG00000289860, PARP4, MTMR6,
RNF6, CDK8, USP12, RPL21, ENSG00000234772, ENSG00000275294, HSPH1, BRCA2, ZAR1L, N4BP2L2, ALG5, EXOSC8, PROSER1, MRPS31, WBP4, NAA16, SMARCE1P5, ENSG00000251015, LCP1, LRRC63, RB1, ENSG00000176882, SPRYD7, ENSG00000275559, INTS6,
WDFY2, SUGT1, SUGT1-DT, DIS3, PIBF1, COMMD6, UCHL3, ENSG00000261553, POU4F1, MIR17HG, FTLP8, TM9SF2, AL353704.2, MCF2L, TMEM255B, ANG, METTL17, SMARCE1P3, SALL2, TRD-AS1, IRF9, G2E3, HECTD1, NPAS3, CFL2,
BAZ1A-AS1, RN7SL1, AL163953.1, RPS3AP46, GCH1, AP5M1, EXOC5, SIX1, SIX4, HIF1A, ENSG00000258777, WDR89, LOC105370532, FNTB, LINC02324, RDH11, ENSG00000258759, SIPA1L1, PROX2, TGFB3, IRF2BPL, LINC02288, SPTLC2, SEL1L, NRDE2,
MIR496, MIR154, EIF5, ENSG00000291313, MARK3, IGHV4-59, TUBGCP5, SRP14-DT, C15orf62, ENSG00000251161, ITPKA, TMEM87A, GANC, TTBK2, ELL3, SERF2, TRIM69, AFG2B, DUT, DUT-AS1, GALK2, COPS2, ENSG00000259467, AC023906.2, MYO5A,
TCF12, ENSG00000285253, TCF12-DT, VPS13C, ENSG00000259251, RPS27L, USP3, AC007950.2, SNX1, CIAO2A, CSNK1G1, ZNF609, INTS14, AAGAB, IQCH, CORO2B, TLE3, AC026583.1, THSD4-AS1, ARID3B, ULK3, PPCDC, NEIL1, ENSG00000275645, MAN2C1,
ENSG00000260274, IMP3, AC105020.6, ENSG00000259302, WDR73, KLHL25, HAPLN3, AP3S2, UNC45A, ENSG00000272888, AC015660.5, MEF2A, ALDH1A3-AS1, LUC7L, SYNGR3, AC005606.2, TEDC2-AS1, FLYWCH1-AS1, AC004494.1, CDIP1, MGRN1, ENSG00000140650, TMEM186, NDE1, MARF1,
MIR484, EEF2K, APOBR, ATXN2L, AC145285.3, MIR762HG, MIR4519, CTF1, ZNF668, ZNF646, FUS, PYCARD, PHKB, ITFG1, LOC105371240, MT2A, ENSG00000279803, CCDC102A, GINS3, AC009118.2, CMTM3, NFATC3, RNU6-1262P, SMPD3, AC099521.3,
ENSG00000260537, FCSK, ZFHX3, MLKL, ENSG00000291051, AC099524.1, ENSG00000260340, ENSG00000260498, BANP, RNF166, AC135782.3, ANKRD11, DBNDD1, YWHAE, MYO1C, WDR81, MIR22HG, ENSG00000262810, AC090617.1, SGSM2, TSR1, ENSG00000289388, UBE2G1, NLRP1, ENSG00000215067,
RNASEK, RNASEK-C17orf49, BACC1, SLC16A13, ACADVL, DLG4, CHRNB1, PER1, VAMP2, SNORD49A, PEMT, AC020558.1, ALKBH5, AC087164.1, B9D1, MAPK7, ENSG00000266356, TNFAIP1, IFT20, SUPT6H, SDF2, NEK8, PIPOX, ENSG00000263709, SSH2,
AC023389.1, AC011840.3, ENSG00000279431, CWC25, MIR4727, PLXDC1, ENSG00000265460, PSMD3, SMARCE1, AC073508.3, STAT3, PSMC3IP, AC067852.5, SLC25A39, LOC124904009, HEXIM2, ENSG00000224505, ARHGAP27, ENSG00000291175, AC006487.2, ACSF2, TOB1, TOB1-AS1, NME1-NME2, NME1,
CUEDC1, SRSF1, ENSG00000266086, ENSG00000279069, SUPT4H1, CD79B, ENSG00000265982, MIR6080, PITPNC1, UNK, MIR4738, UBALD2, JMJD6, METTL23, ENSG00000267168, SEC14L1, SEPTIN9, LOC112268198, TMC6, SOCS3, SOCS3-DT, CBX2, AC100791.2, ENSG00000279259, SLC26A11,
SGSH, ENDOV, DUS1L, MYL12A, AP005329.3, AP002478.2, MTCL1, GACAT2, RALBP1, AFG3L2, CEP76, PSMG2, AP005482.2, LDLRAD4, RNMT, ESCO1, RBBP8, AC090912.1, MIR4741, TTC39C, TAF4B, TRAPPC8, ENSG00000265008, ENSG00000228835, ZSCAN30,
ZNF271P, AC011815.1, GALNT1, SETBP1, ENSG00000267717, POLI, ENSG00000277324, TCF4, BCL2, RTTN, LOC105372180, TPGS1, ENSG00000266933, ENSG00000279753, SBNO2, ENSG00000267736, ADAT3, SCAMP4, DOT1L-AS1, LMNB2, DOHH, ZBTB7A, AC011498.3, FEM1A, AC005523.1,
TICAM1, HSD11B1L, MICOS13, CATSPERD, LONP1, CD70, ARHGEF18, ICAM1, SLC44A2, ZNF443, ENSG00000268870, DNASE2, AC020934.2, MRI1, MISP3, AC008764.5, AC008764.7, MAP1S, HAMP, FFAR1, RBM42, NFKBID, ENSG00000280194, ZNF585A, ZNF570,
ZNF569, WDR87, SIPA1L3, GMFG, ENSG00000290031, PSMC4, ZNF546, RAB4B, ENSG00000171570, CCDC97, LOC105372401, ENSG00000269800, PAFAH1B3, PRR19, ZNF575, ZNF224, ZNF226, AC138470.2, PPP1R13L, EML2-AS1, RSPH6A, SYMPK, IRF2BP1, PRKD2, SLC1A5,
AP2S1, LMTK3, DBP, SEC1P, KASH5, LOC101928295, PIH1D1, ALDH16A1, PRR12, SCAF1, PNKP, TBC1D17, AKT1S1, IL4I1, VRK3, ZNF473, C19orf81, AC010325.2, ENSG00000269388, LINC01530, LENG1, ZNF773, ERVK3-1, ZNF497, ENSG00000268230,
ENSG00000269054, ENSG00000252211, ZNF837, ZBTB45, UBE2M, ENSG00000267858, SH3YL1, ACP1, RNASEH1, RNASEH1-DT, ENSG00000286905, ENSG00000235665, ENSG00000236008, AC093904.1, ADAM17, ENSG00000271855, HPCAL1, PDIA6, KCNS3, UBXN2A, ENSG00000289567, RAB10, EIF2B4, SNX17, IFT172,
TRMT61B, NDUFAF7, CEBPZ, CDKL4, LRPPRC, ENSG00000288707, RHOQ, ATP6V1E2, PUS10, PEX13, AHSA2P, B3GNT2, RAB1A, SPRED2, C1D, APLF, FBXO48, AAK1, ANXA4, TET3, AC073046.1, MTHFD2, AC073263.2, AUP1, HTRA2,
LOC102724497, SNRNP200, NCAPH, TMEM131, TXNDC9, EIF5B, PDCL3, TSLIG2, ENSG00000272994, LIMS1, LOC105373554, TMEM87B, POLR1B, CLASP1, Y_RNA, UBXN4, CXCR4, ARHGAP15, QTMAN, ZEB2-AS1, ENSG00000275372, ENSG00000232606, ENSG00000287115, ORC4, MBD5,
CYTIP, BAZ2B, BAZ2B-AS1, PSMD14, PSMD14-DT, ENSG00000213160, ENSG00000231550, SP3, CHN1, AC074286.1, NFE2L2, AC079305.1, ITGA4, AC005540.1, SF3B1, CASP8, CREB1, PIKFYVE, SMARCAL1, ENSG00000235042, ENSG00000233143, CTDSP1, STK16, GLB1L, ACSL3,
WDFY1, ENSG00000286239, RHBDD1, ENSG00000290086, TRIP12, FBXO36, SP110, COPS7B, ACKR3, SCLY, PER2, ENSG00000283635, STK25, ENSG00000289555, THAP4, TBC1D20, PSMF1, AL110114.1, RASSF2, CFAP61, CRNKL1, MAPRE1, CHMP4B, ZNF341-AS1, RALY,
RALY-AS1, ASIP, ENSG00000235214, EIF6, ROMO1, NFS1, SCAND1, MTCL2, CTSA, NEURL2, ENSG00000235525, ENSG00000224565, B4GALT5, LINC01275, ADNP-AS1, ZFP64, AC006076.1, ENSG00000236352, RAE1, ZBP1, PMEPA1, VAPB, STX16, STX16-NPEPL1, GNAS,
CTSZ, ZNF831, HELZ2, TCEA2, OPRL1, RGS19, C21orf91, AP000282.1, ENSG00000237945, MORC3, AP000692.2, AP001432.1, BRWD1, ENSG00000255568, MX1, ZNF295-AS1, ABCG1, RNA5SP492, PDE9A, PDXK, ITGB2, ITGB2-AS1, ESS2, HIC2, IGLVI-68,
ENSG00000232515, IGLV3-25, IGLV3-9, ENSG00000289120, IGLL5, KIAA1671, HPS4, Z99774.1, MIATNB, ENSG00000275942, ENSG00000276991, ZNRF3, ZNRF3-AS1, ENSG00000213888, EIF4ENIF1, AL096701.4, NCF4, RPL3, SGSM3, MRTFA, SNU13, C22orf46P, A4GALT, ENSG00000235159, ENSG00000289044,
BX539320.1, TRABD, PPP6R2, SETMAR, BHLHE40-AS1, MTMR14, CPNE9, IQSEC1, CHCHD4, TMEM43, MRPS25, HACL1, BTD, AC090948.1, SATB1, ENSG00000228956, RBMS3, RBMS3-AS3, TGFBR2, CMTM6, WDR48, SCN11A, AC092053.2, AC099541.1, TRAK1,
SEC22C, NKTR, ZNF445, ZNF35, LIMD1, ENSG00000288703, P4HTM, LOC124909376, USP4, MIR5193, GNAI2, HEMK1, RAD54L2, DUSP7, ENSG00000173366, AC137936.1, ARL6IP5, ENSG00000270562, MTCO3P47, ROBO2, NSUN3, DHFR2, ENSG00000184220, NIT2, TFG,
PCNP, RPL24, ENSG00000244119, LINC01990, CIP2A, DZIP3, ABHD10, QTRT2, CCDC191, ZBTB20, AC026341.1, ENSG00000288896, ARHGAP31-AS1, PARP14, MYLK, ISY1, ISY1-RAB43, ENSG00000288996, HMCES, AC137695.3, TMCC1, TMCC1-DT, ENSG00000214301, ANAPC13, CEP63,
ENSG00000288700, STAG1, STAG1-DT, PLSCR1, LOC101928105, TIPARP, LINC00886, PPM1L, ENSG00000260572, GOLIM4, AC069243.1, SKIL, RPL22L1, MFN1, TTC14, ABCC5-AS1, ALG3, EEF1AKMT4, EEF1AKMT4-ECE2, ETV5, GP5, LSG1, RNF168, NCBP2-AS1, FYTTD1,
WDR1, ENSG00000289865, TLR10, TEC, ENSG00000272969, YTHDC1, RASSF6, G3BP2, USO1, ENSG00000229717, NAAA, SDAD1, NUP54, ENSG00000286074, CCNI, ENSG00000289496, SEC31A, HELQ, MRPS18C, AFF1, PPP3CA, ENSG00000246560, TET2, MCUB, PLA2G12A,
ARLN, EXOSC9, AFG2A, NUDT6, HSPA4L, JADE1, NDUFC1, NAA15, ENSG00000286320, GATB, LINC02273, MIR4453HG, MIR4453, TMEM154, TRIM2, ENSG00000288637, MND1, TMEM131L, TMA16, TMEM192, DDX60, SAP30, SAP30-DT, FBXO8, CEP44,
WDR17, DCTD, MIR3945HG, SNX25, CFAP97, CCT5, ATPSCKMT, AC092336.1, AMACR, ENSG00000289791, RAD1, BRIX1, SKP2, LMBRD2, NUP155, TTC33, AC008875.3, ENSG00000286656, ENSG00000289206, ANXA2R, ENSG00000177738, C5orf34, AC114956.1, MCIDAS, PLK2,
MRPS27, TNPO1, FCHO2, ENSG00000272081, ENSG00000249372, SSBP2, AC026726.1, MIR9-2, GLRX, CHD1, LOC100289230, ST8SIA4, ENSG00000289912, EFNA5, ENSG00000272523, ENSG00000289260, ENSG00000224032, SNORA13, TNFAIP8, SNX2, ENSG00000290020, IRF1, CCNI2, HSPA4, AC113410.4,
FAM13B, ENSG00000246323, PURA, PCDHGB7, ARHGAP26, NR3C1, LARS1, CSNK1A1, DCTN4, TNIP1, ENSG00000289970, RNF145, BOD1, NOP16, HIGD2A, TSPAN17, UIMC1, GRK6, ZNF354A, HNRNPH1, ENSG00000250900, AL357054.4, ENSG00000230438, RIPK1, ENSG00000272277,
LYRM4-AS1, LY86, SNRNP48, ENSG00000217746, SMIM13, JARID2, ENSG00000271888, ENSG00000289863, SLC17A3, ENSG00000224447, H2BC4, H2AC9P, H1-3, H4C8, ENSG00000289447, H2BC11, H2AC11, H4C9, H2AC14, H1-5, ZSCAN16, ENSG00000226314, ENSG00000176933, ZSCAN9, ZSCAN26,
ENSG00000276302, GTF2H4, ENSG00000288473, SFTA2, ENSG00000233529, APOM, BAG6, C6orf47, CLIC1, CUTA, DEF6, C6orf89, OARD1, TBCC, CNPY3, ENSG00000287825, XPO5, SUPT3H, CD2AP, ENSG00000270761, TRAM2-AS1, FBXO9, LOC128031835, COL19A1, LMBRD1,
OGFRL1, EEF1A1, PHIP, AL356776.2, ENSG00000218748, AKIRIN2, AFG1L, CDK19, SLC18B1, TBPL1, LOC128092253, ENSG00000290029, PEX7, HIVEP2, ENSG00000232618, TAB2, PPIL4, AL078581.3, NUP43, AKAP12, FBXO5, AL080276.2, EZR, EZR-AS1, LOC124901449,
MAP3K4-AS1, RNU6-730P, HNRNPA1P49, RNASET2, INTS1, MAD1L1, IMMP1LP3, RNF216, ANKMY2, BZW2, ENSG00000179460, SP4, ENSG00000290069, IGF2BP3, ENSG00000289109, OSBPL3, ZNRF2, GGCT, ENSG00000188185, ENSG00000259826, AC013436.1, PPIA, H2AZ2, VOPP1, RFC2,
POR, MIR4651, HSPB1, FGL2, TMEM243, CDK14, SAMD9L, VPS50, BET1, SGCE, PEG10, ENSG00000231170, TECPR1, PRKRIP1, SYPL1, CCDC71L, SLC26A4, ENSG00000233705, IFRD1, LOC128031837, ENSG00000288640, TMEM168, TNPO3, TPI1P2, AHCYL2,
LOC105375501, ENSG00000290319, LINC-PINT, SLC35B4, AC008154.1, AKR1B1, TRIM24, ZC3HAV1L, ZC3HAV1, BRAF, AGK, AGK-DT, AC004918.4, EPHB6, ZYX, FAM131B-AS2, EZH2, RNY3, AC073314.1, GIMAP8, NOS3, INSIG1, INSIG1-DT, NCAPG2, EGR3,
TNFRSF10A, TNFRSF10A-DT, ELP3, POFUT3, TTI2, SNORD13, BAG4, LSM1, RNU6ATAC32P, SDCBP, CSPP1, COPS5, TERF1, ELOC, PEX2, ENSG00000288756, PKIA, LOC124901966, SNX16, LINC02235, AC105031.2, LRRCC1, E2F5, ENSG00000260493, PARAIL,
RIPK2, NDUFAF6, CFAP418-AS1, ENSG00000202360, ATP6V1C1, AP003550.1, NUDCD1, ENY2, AC068228.3, PVT1, MIR1204, MIR5194, SLA, ENSG00000280326, ENSG00000280303, PTK2, DENND3-AS1, GFUS, ENSG00000181135, PLEC, COMMD5, RN7SL592P, AK3, AL353151.2, RIC1,
INCR1, PSIP1, PLIN2, MTAP, ENSG00000264545, CDKN2A, C9orf72, RIGI, DNAJA1, APTX, ENSG00000288583, FANCG, PAX5, FRMPD1, ENSG00000184523, AL512625.2, KLF9, ABHD17B, C9orf85, NMRK1, GCNT1, KIF27, TUT7, ANKRD19P, LOC101929748,
ENSG00000288271, CDC14B, NR4A3, CT70, TMEM245, PRPF4, CDC26, C5, CNTRL, GSN, NR6A1, ZNF79, PTGES2, TRUB2, COQ4, ENSG00000289000, AL445645.1, GFI1B, BRD3OS, PPP1R26, DMD, BCOR, CHST7, PORCN, PORCN-DT,
CCNB3, ZC4H2, RNF113A, NKAP, STAG2, ENSG00000232412, RAP2C, RAP2C-AS1, MOSPD1, TMSB4Y, ENSG00000290853, EIF1AY, TTTY10, ENSG00000272438, C1orf159, LINC01342, TNFRSF4, LINC01770, ATAD3B, ATAD3A, MIB2, AL691432.2, CDK11A, ENSG00000227775, NADK,
AL354743.1, ARHGEF16, AL365330.1, NPHP4, RPL22, GPR153, HES2, PLEKHG5, CAMTA1, ENSG00000237436, TNFRSF9, RPL27P3, ENO1, ENO1-AS1, PIK3CD-AS1, CLSTN1, TMEM274P, UBE4B, DISP3, AGTRAP, RNU5E-1, AL021155.5, MFN2, AL096840.2, MIIP,
TNFRSF1B, MIR7846, VPS13D, PRDM2, RNU1-1, AL137802.2, ENSG00000290122, KLHDC7A, ECE1, ZNF436, ZNF436-AS1, ID3, CNR2, ENSG00000288982, RCAN3, RCAN3AS, SRRM1, CLIC4, RUNX3, ENSG00000284657, RSRP1, AL031432.3, AL031280.1, AL020996.1, AUNIP,
AL033528.2, RPS6KA1, AL512408.1, WDTC1, ENSG00000224311, TMEM222, SYTL1, EYA3, DNAJC8, RCC1, TRNAU1AP, AL137857.1, LAPTM5, LDC1P, PEF1, ENSG00000235790, AC114488.3, CCDC28B, LCK, PHC2, ENSG00000233246, SFPQ, TFAP2E-AS1, AGO4, THRAP3
